Cell type: Extravillous trophoblast cell, Placenta
Species: Homo sapiens
Database: CellMarker 2.0
Cell Ontology: CL:0000351
Papers: Integrative single-cell and cell-free plasma RNA transcriptomics elucidates placental cellular dynamics. Proceedings of the National Academy of Sciences of the United States of America 2017 (PMID 28830992)
Tissue: Placenta
Condition: normal

Marker genes (2):
- PAPPA2 (pappalysin 2): single-cell sequencing (PMID 28830992)
- HLA-G (major histocompatibility complex, class I, G): single-cell sequencing (PMID 28830992)
